heart transplant rejection
Homo sapiens, Rat Genome Database disease ontology annotations

This is a body's response in rejecting a heart transplant. The immune system sees the donor heart as a foreign object and mounts an attack of the donor heart.

Identifier: DOID:9005298
Parent terms: is a Transplant Rejection
Evidence codes: IAGP association of genotype and phenotype

Genes annotated directly (1):
- FTO (FTO alpha-ketoglutarate dependent dioxygenase): IAGP PMID:30408245
